Organism: Homo sapiens
Source: Enrichr library lncHUB lncRNA Co-Expression
Set type: genes whose expression correlates most with the named gene across public RNA-seq samples
Resource: https://amp.pharm.mssm.edu/lnchub/

Genes (100):
- ADIRF (adipogenesis regulatory factor)
- ALG10B (ALG10 alpha-1,2-glucosyltransferase B)
- ANXA9 (annexin A9)
- ARHGAP23 (Rho GTPase activating protein 23)
- ASCC2 (activating signal cointegrator 1 complex subunit 2)
- ATP1A4 (ATPase Na+/K+ transporting subunit alpha 4)
- BCAT2 (branched chain amino acid transaminase 2)
- BEST1 (bestrophin 1)
- BICDL2 (BICD family like cargo adaptor 2)
- C3orf52 (chromosome 3 open reading frame 52)
- CAPG (capping actin protein, gelsolin like)
- CDH26 (cadherin 26)
- CLDN4 (claudin 4)
- CTSH (cathepsin H)
- CXCL17 (C-X-C motif chemokine ligand 17)
- DHRS13 (dehydrogenase/reductase 13)
- ENTPD7 (ectonucleoside triphosphate diphosphohydrolase 7)
- EPHX3 (epoxide hydrolase 3)
- EPN3 (epsin 3)
- ERMP1 (endoplasmic reticulum metallopeptidase 1)
- FAM110A (family with sequence similarity 110 member A)
- FOXN1 (forkhead box N1)
- GAB2 (GRB2 associated binding protein 2)
- GNPDA1 (glucosamine-6-phosphate deaminase 1)
- GSTM4 (glutathione S-transferase mu 4)
- IL1RN (interleukin 1 receptor antagonist)
- JRK (Jrk helix-turn-helix protein)
- KCNG1 (potassium voltage-gated channel modifier subfamily G member 1)
- KRT23 (keratin 23)
- LIPH (lipase H)
- LPCAT4 (lysophosphatidylcholine acyltransferase 4)
- METRNL (meteorin like, glial cell differentiation regulator)
- MGAT1 (alpha-1,3-mannosyl-glycoprotein 2-beta-N-acetylglucosaminyltransferase)
- MKRN2OS (MKRN2 opposite strand)
- MMRN2 (multimerin 2)
- MOSPD1 (motile sperm domain containing 1)
- MTMR14 (myotubularin related protein 14)
- MUC20 (mucin 20, cell surface associated)
- MUC4 (mucin 4, cell surface associated)
- NGLY1 (N-glycanase 1)
- OR5D16 (olfactory receptor family 5 subfamily D member 16)
- OR6B2 (olfactory receptor family 6 subfamily B member 2)
- OR6B3 (olfactory receptor family 6 subfamily B member 3)
- OR8J3 (olfactory receptor family 8 subfamily J member 3)
- PADI3 (peptidyl arginine deiminase 3)
- PHLDA3 (pleckstrin homology like domain family A member 3)
- PIK3C2B (phosphatidylinositol-4-phosphate 3-kinase catalytic subunit type 2 beta)
- PKD1L1 (polycystin 1 like 1, transient receptor potential channel interacting)
- PLEKHH3 (pleckstrin homology, MyTH4 and FERM domain containing H3)
- PLEKHM1 (pleckstrin homology and RUN domain containing M1)
- PPP1R37 (protein phosphatase 1 regulatory subunit 37)
- PRKCD (protein kinase C delta)
- PROM2 (prominin 2)
- PRSS22 (serine protease 22)
- PRSS33 (serine protease 33)
- PSCA (prostate stem cell antigen)
- PSORS1C2 (psoriasis susceptibility 1 candidate 2)
- PTCHD1 (patched domain containing 1)
- PWWP2B (PWWP domain containing 2B)
- QRFP (pyroglutamylated RFamide peptide)
- RAB11FIP4 (RAB11 family interacting protein 4)
- S100P (S100 calcium binding protein P)
- SCCPDH (saccharopine dehydrogenase (putative))
- SCN5A (sodium voltage-gated channel alpha subunit 5)
- SCNN1B (sodium channel epithelial 1 subunit beta)
- SDC1 (syndecan 1)
- SEMA3F (semaphorin 3F)
- SH3GLB2 (SH3 domain containing GRB2 like, endophilin B2)
- SLC16A5 (solute carrier family 16 member 5)
- SLC29A3 (solute carrier family 29 member 3)
- SLC46A2 (solute carrier family 46 member 2)
- SLC49A4 (solute carrier family 49 member 4)
- SLC52A3 (solute carrier family 52 member 3)
- SLC61A1 (solute carrier family 61 member 1)
- SLC9A4 (solute carrier family 9 member A4)
- SMIM5 (small integral membrane protein 5)
- SNCG (synuclein gamma)
- SP6 (Sp6 transcription factor)
- SPINT1 (serine peptidase inhibitor, Kunitz type 1)
- SRD5A2 (steroid 5 alpha-reductase 2)
- SSH3 (slingshot protein phosphatase 3)
- STN1 (STN1 subunit of CST complex)
- TBC1D2 (TBC1 domain family member 2)
- TBX6 (T-box transcription factor 6)
- TMBIM1 (transmembrane BAX inhibitor motif containing 1)
- TMC7 (transmembrane channel like 7)
- TMEM40 (transmembrane protein 40)
- TMSB4Y (thymosin beta 4 Y-linked)
- TOP2B (DNA topoisomerase II beta)
- TRIM31 (tripartite motif containing 31)
- TSPAN14 (tetraspanin 14)
- UPK1A (uroplakin 1A)
- UPK2 (uroplakin 2)
- VGLL1 (vestigial like family member 1)
- VSIG2 (V-set and immunoglobulin domain containing 2)
- WSCD2 (WSC domain sialate O sulfotransferase 2)
- XCR1 (X-C motif chemokine receptor 1)
- ZDHHC20 (zDHHC palmitoyltransferase 20)
- ZDHHC3 (zDHHC palmitoyltransferase 3)
- ZNF468 (zinc finger protein 468)

Gene list: LINC01791
